BIOCARTA_VIP_PATHWAY
Homo sapiens, MSigDB C2, Enrichment Map gene sets

Genes (18):
RELA, NFATC1, EGR2, PPP3CA, PRKACG, VIPR2, PRKAR1B, MAP3K1, NFKB1, PRKAR1A, VIP, PPP3CC, CHUK, CALM1, NFKBIA, NFATC2, MYC, PLCG1
